mmu-miR-6948-5p
Mus musculus, DIANA-TarBase v9

Targets supported by HITS-CLIP (6):
- Armcx4 (armadillo repeat containing, X-linked 4)
- Etaa1 (Ewing tumor-associated antigen 1)
- Nfx1 (nuclear transcription factor, X-box binding 1)
- Prrc2c (proline-rich coiled-coil 2C)
- Rb1 (RB transcriptional corepressor 1)
- Timm17a (translocase of inner mitochondrial membrane 17a)
